Organism: Mus musculus
Source: Rat Genome Database disease ontology annotations
Evidence codes: IAGP association of genotype and phenotype; IMP mutant phenotype; ISO sequence orthology

Genes annotated directly (15):
- Actr1b (ARP1 actin-related protein 1B, centractin beta): ISO from ClinVar PMID:25741868
- Chn1 (chimerin 1): IAGP from MouseDO; ISO from CTD
- Col7a1 (collagen, type VII, alpha 1): ISO from ClinVar PMID:11167698
- Cux1 (cut-like homeobox 1): ISO from ClinVar PMID:25741868
- Dync1h1 (dynein cytoplasmic 1 heavy chain 1): ISO from ClinVar PMID:28492532
- Eif2s3x (eukaryotic translation initiation factor 2, subunit 3, structural gene X-linked): ISO from ClinVar PMID:25741868
- Ep300 (E1A binding protein p300): ISO from ClinVar
- Fer (FER tyrosine kinase): ISO from ClinVar PMID:25741868
- Foxl2 (forkhead box L2): ISO from ClinVar PMID:25741868
- Gnas (GNAS complex locus): ISO from ClinVar PMID:25741868
- Kif5c (kinesin family member 5C): ISO from ClinVar PMID:25741868
- Mafb (MAF bZIP transcription factor B): IAGP from MouseDO; ISO from CTD
- Rit1 (Ras-like without CAAX 1): ISO from ClinVar PMID:23791108
- Sall4 (spalt like transcription factor 4): IMP PMID:17216607; ISO PMID:12393809; ISO PMID:12395297; 5 more
- Tuba8 (tubulin, alpha 8): ISO from ClinVar PMID:25741868

Further genes annotated to more specific terms (1):
- E330023G01Rik (RIKEN cDNA E330023G01 gene)

Disease: Duane retraction syndrome
A strabismus characterized by a failure of cranial nerve VI (the abducens nerve) to develop normally, resulting in restriction or absence of abduction, adduction, or both, and narrowing of the palpebral fissure and retraction of the globe on attempted adduction.
Identifier: DOID:12557
Synonyms: acrorenoocular syndrome; acrorenoocular syndromes; co-contractive retraction syndrome; co-contractive retraction syndromes; DRS; Duane's syndrome
Parent terms: is a syndrome; is a strabismus; is a Hereditary Eye Diseases
Child terms with annotated genes: Duane retraction syndrome 2 (2); Duane retraction syndrome 3 (1); blepharophimosis, ptosis, and epicanthus inversus syndrome (2)
